cholestasis
Mus musculus (genes given as human orthologs), Harmonizome dataset MPO Gene-Phenotype Associations

Link: http://www.informatics.jax.org/searches/Phat.cgi?id=MP:0000610
Set type: phenotype
Association: gene-phenotype associations from phenotyping studies of knockout mice
Measurement: association by various assays depending on phenotype

Genes (7):
SIK3 ABCB4 ATXN2 ABCB11 PEX2 ADA PEX1
